Thieno analogue of kenpaullone
Homo sapiens, DSigDB

Evidence: Therapeutic Target Database

Inhibitor (4):
- CDK5 (cyclin dependent kinase 5)
- CCNB1 (cyclin B1)
- GSK3B (glycogen synthase kinase 3 beta)
- CDK1 (cyclin dependent kinase 1)
